Set: H3K27me3 Fetal Brain
Species: Homo sapiens
Database: Enrichr library Epigenomics Roadmap HM ChIP-seq
Set type: genes marked by a histone modification in a cell type, from ChIP-seq
Resource: http://www.roadmapepigenomics.org/

Genes (1503):
A4GALT, ABCA5, ABCC3, ABCG2, ABHD12B, ACADL, ACCSL, ACOT12, ACOT4, ACP5, ACSL1, ACSS3, ACTL9, ACVRL1, ADAM12, ADAM8, ADAMTS1, ADAMTS14, ADAMTS16, ADAMTS18, ADAMTS19, ADAMTS2, ADAMTS20, ADAMTS8, ADAMTS9,
ADAMTSL3, ADAP1, ADCYAP1, ADM2, ADORA2B, ADRA1A, ADRA2A, ADRB2, AFF1, AGAP1, AGMAT, AGPAT2, AGTR1, AHCY, AHNAK, AHR, AIFM2, AIRE, AJAP1, AK4, AK4P3, AK5, AKR7A2, AKR7A3, AKR7L,
ALCAM, ALDH1L1, ALG13, ALPK3, ALPL, ALS2CL, AMBP, AMIGO2, AMPD3, ANGPT1, ANK3, ANKLE1, ANKRD29, ANKRD34B, ANKRD63, ANO9, ANXA3, ANXA4, AP1M2, APBB1IP, APCDD1, APCS, APOB, APOE, AQP3,
AQP8, ARAP2, ARHGAP29, ARHGAP40, ARHGAP44, ARHGAP8, ARHGEF16, ARHGEF17, ARHGEF26, ARHGEF4, ARHGEF6, ARID3C, ARL15, ARMCX1, ARMCX2, ARPC1B, ARPP21, ARR3, ARSG, ARSI, ARSJ, ASPG, ASXL3, ATF7IP2, ATOH1,
ATOH8, ATP10A, ATP1B4, ATP2C2, ATP6V0A4, ATP6V1C2, ATP8B1, AVP, AXL, B3GNT5, B3GNT7, B4GALNT3, BACE2, BAG3, BAIAP2L1, BAIAP3, BANK1, BARX2, BATF2, BCAN, BCAR3, BCAT1, BCL2, BCL2L11, BEGAIN,
BEND6, BEST2, BHMT2, BICC1, BIK, BMP6, BMP7, BMPR1B, BOLL, BPIFA3, BRSK2, BSND, BTC, BTG4, BTN1A1, C1QL1, C1QL3, C1QTNF4, C1S, C2CD4A, CA10, CA13, CA2, CA3, CA5A,
CA8, CACHD1, CACNA1C, CACNA1E, CACNA1G, CACNA1H, CACNA2D2, CACNA2D3, CACNB4, CADPS, CADPS2, CALB1, CAMK2B, CAMSAP2, CARD10, CARD11, CARD6, CARNS1, CARTPT, CASZ1, CAV1, CAV2, CCDC102A, CCDC166, CCDC3,
CCDC60, CCDC63, CCDC68, CCDC69, CCDC78, CCDC8, CCDC85A, CCDC88B, CCKAR, CCL11, CCL13, CCL7, CCL8, CCND1, CCND3, CD164L2, CD302, CD38, CD44, CD55, CD72, CD84, CD8B, CD8B2, CD9,
CDC42BPG, CDC42EP1, CDC42EP2, CDC42EP5, CDCA7, CDCA7L, CDCP1, CDH1, CDH12, CDH23, CDH3, CDH4, CDH6, CDH8, CDHR1, CDHR2, CDHR5, CDR2, CDX1, CEBPA, CELSR1, CFTR, CGREF1, CHDH, CHMP4C,
CHN1, CHP2, CHRDL2, CHRM2, CHRNA3, CHRNA4, CHST13, CHST15, CHST2, CHST3, CHST4, CHST7, CHST9, CIB4, CIITA, CILP2, CKM, CLCF1, CLDN11, CLDN23, CLDN3, CLDN4, CLEC11A, CLEC14A, CLEC4G,
CLIC6, CLK1, CLSTN2, CMKLR1, CMTM2, CMTM8, CMYA5, CNFN, CNGA3, CNKSR2, CNKSR3, CNN1, CNN2, CNTN5, COBL, COBLL1, COCH, COL14A1, COL15A1, COL18A1, COL22A1, COL24A1, COL25A1, COL4A1, COL4A2,
COL4A4, COL5A1, COL6A5, COL7A1, COL9A3, CORO2A, COX6B2, CPLX3, CPT1B, CPVL, CRABP2, CRCT1, CREG2, CRH, CRHBP, CRIP1, CRYGN, CSF1, CSH1, CSH2, CSHL1, CSMD3, CSPG4, CTDSP1, CTNNA3,
CTSH, CXADR, CXCL10, CXCL12, CXCL14, CXCR4, CXCR5, CYBRD1, CYGB, CYP11A1, CYP11B1, CYP11B2, CYP26B1, CYP2S1, CYP4F3, CYP4X1, CYSLTR1, CYTH4, CYYR1, DAAM2, DAB2, DACH1, DACT2, DBX1, DCBLD1,
DCC, DDAH1, DES, DHDH, DHRS3, DIO3, DKK1, DLEC1, DLK1, DMGDH, DMRT1, DMRTA1, DNAH1, DNAH10, DNAH11, DNAH14, DNAH3, DNAH8, DNAH9, DNAJC22, DNAJC6, DNASE1L2, DOC2B, DOCK10, DOCK5,
DOCK9, DOK5, DOK7, DPEP1, DPP4, DPP7, DPPA4, DPYS, DRC11, DSC2, DSC3, DSCAML1, DSP, DUOX2, DUOXA2, DUSP10, DYNLT3, DYSF, E2F8, ECEL1, ECHDC2, ECT2L, EDARADD, EDDM3A, EDDM3B,
EDN1, EDNRA, EFHD2, EFNA3, EFNA4, EFNA5, EGFEM1P, EGFLAM, EGR2, EHBP1L1, EHD2, EHD4, EIF4E3, ELFN2, ELMO1, ELMOD1, ELOVL3, EMB, EMILIN1, EMILIN3, EMP2, EMX1, EMX2, ENO3, EOMES,
EPAS1, EPB41L4A, EPCAM, EPHA1, EPHA6, EPHB3, EPHB4, EPHX3, EPN3, EPS15, EPS8L1, EPX, ERC2, EREG, ESRP2, ESRRG, ESX1, ESYT3, ETV4, ETV5, EVC, EVC2, EYA1, EYA4, F13A1,
F2R, F2RL1, F3, FAM110C, FAM135B, FAM162B, FAM167A, FAM186A, FAM20A, FAM43A, FAM53A, FAM78B, FAS, FAT4, FBLIM1, FBLN5, FBLN7, FBN1, FBXO41, FCGR3A, FCGR3B, FCHSD1, FERMT1, FEZF1, FGF10,
FGF14, FGF19, FGF2, FGF20, FGF5, FGFR2, FGFR3, FGFR4, FGG, FHOD1, FIGN, FKBP10, FKBP9, FLNC, FLT4, FMO5, FNDC5, FOLH1, FOLH1B, FOS, FOSL2, FOXA2, FOXE1, FOXI3, FOXL2,
FOXO1, FOXR1, FRAT1, FREM2, FREM3, FRMPD1, FRZB, FST, FSTL3, FUT2, FUT2BP, FXYD5, FZD1, FZD6, FZD7, FZD8, GAB3, GABBR2, GABRA4, GABRB2, GABRB3, GADL1, GAL3ST4, GALNT12, GALNT13,
GALNT14, GALNTL6, GATA1, GATA5, GCHFR, GCM2, GCNT2, GDF7, GDPD5, GFPT2, GFRA2, GFRA3, GH1, GH2, GHR, GHSR, GIPC2, GLB1L3, GLIPR1L1, GLIS3, GLRA3, GLS2, GLT8D2, GMNC, GMPR,
GNA14, GNAL, GNAS, GNG12, GNMT, GP1BB, GPC5, GPR12, GPR150, GPR158, GPR27, GPR34, GPR37, GPRC5A, GPRC5C, GPX3, GREM1, GRHL1, GRHL2, GRIK2, GRIN2A, GRIN2B, GRIN3A, GRIN3B, GRM6,
GRM7, GSDMD, GSN, GSPT2, GSTM3, GYG1, HAAO, HAGHL, HAMP, HAP1, HAPLN2, HAPLN3, HAPLN4, HAS2, HAS3, HEMGN, HES1, HES3, HFE, HHIPL1, HIC1, HMCN1, HMGN5, HMOX1, HNRNPK,
HOXB9, HPCA, HPGD, HPRT1, HPSE, HPSE2, HRH3, HRK, HS3ST1, HS3ST3A1, HS3ST4, HSD17B14, HSF4, HTR1B, HTR5A, HTR7, HTRA1, HTRA3, ICA1, ICOSLG, ID1, ID4, IFITM1, IFITM10, IFITM3,
IFNA1, IFNA10, IFNA13, IFNA14, IFNA16, IFNA17, IFNA2, IFNA21, IFNA4, IFNA5, IFNA6, IFNA7, IFNA8, IGF2BP2, IGFBP1, IGFBP7, IGSF21, IGSF9B, IKZF1, IL12A, IL12RB1, IL12RB2, IL13RA1, IL15, IL17RA,
IL17RB, IL18, IL1B, IL1RAP, IL1RN, IL21R, IL36B, IL6, IL6R, IL7, ILDR1, ILDR2, IMPDH1, INHBB, INPP4B, IQCF1, IQCF5, IQGAP2, IRF5, IRF6, IRX6, ISG15, ISLR2, ISM2, ITGA1,
ITGA3, ITGA6, ITGA8, ITGB3, ITGB4, ITM2A, ITPR1, ITPR2, ITPRIPL2, JAKMIP1, JDP2, JMY, JPH4, JSRP1, JUNB, KANK1, KANK4, KAZN, KCNA4, KCNC2, KCNC3, KCND1, KCNF1, KCNG2, KCNIP4,
KCNJ12, KCNJ15, KCNJ18, KCNJ2, KCNJ6, KCNJ8, KCNK1, KCNK10, KCNK12, KCNK13, KCNK15, KCNK3, KCNK9, KCNMA1, KCNN2, KCNQ1, KCNS3, KCNT1, KCNV1, KCTD14, KCTD8, KDELR3, KEL, KHDRBS2, KHDRBS3,
KIAA0040, KIAA1958, KIF17, KIF26B, KIT, KL, KLF15, KLF2, KLF5, KLF9, KLHL13, KLHL21, KLHL33, KLHL35, KLK14, KPNA7, KREMEN1, KRT4, KRT6A, KRT6B, KRT6C, KRT72, KRT78, KRTAP1-1, KRTAP1-3,
KRTAP1-4, KRTAP1-5, KRTAP2-1, KRTAP2-2, KRTAP2-3, KRTAP2-4, KRTAP5-10, KRTAP5-2, KRTAP5-7, KSR2, KY, L3MBTL1, L3MBTL4, LAG3, LAMA1, LAMA2, LAMA3, LAMB1, LAMC2, LAMP3, LATS2, LCE6A, LCN6, LEF1, LGALS3,
LGALS7, LGALS7B, LGR6, LHCGR, LHFPL3, LHFPL4, LINC00261, LIPG, LMO3, LOX, LOXL1, LOXL2, LPAR1, LPAR3, LPAR4, LRFN5, LRIG3, LRIT2, LRP1B, LRP2, LRRC1, LRRC10B, LRRC14B, LRRC2, LRRC32,
LRRC38, LRRC3C, LRRC56, LRRC8C, LRRN4, LRRTM3, LUZP2, LY75, LY75-CD302, LYN, MAB21L1, MAB21L2, MAGEC2, MAGEE1, MAK, MAL, MAL2, MAMDC2, MAP1B, MAP3K1, MAP3K5, MAP3K6, MAP3K8, MAPK13, MAPRE2,
MATN2, MATN3, MATN4, MB21D2, MBNL1, MBOAT1, MCFD2, MCTP1, MDFI, MDGA1, ME1, MECOM, MEGF11, MEIS1, MEOX2, MET, MFAP3L, MFSD2B, MFSD6L, MICOS10-NBL1, MIP, MIR1-1, MIR106A, MIR124-1, MIR1247,
MIR125B1, MIR129-2, MIR1298, MIR137, MIR155HG, MIR184, MIR369, MIR375, MIR409, MIR410, MIR412, MIR448, MIR541, MIR9-2HG, MIXL1, MKI67, MMP23B, MMP28, MOB3C, MOCOS, MORC4, MOS, MPP7, MPZ, MRC2,
MRGPRF, MS4A1, MSC, MSX1, MT1X, MT2A, MTNR1A, MTNR1B, MTUS1, MUC4, MXRA8, MYH2, MYL2, MYLIP, MYLK, MYLK4, MYO10, MYO5C, MYOCD, MYOD1, MYOZ3, MYRIP, MZB1, N4BP3, NACC2,
NANOG, NANOGP1, NANOGP8, NBL1, NDRG4, NDUFA1, NEBL, NECAB1, NEIL1, NELL1, NETO1, NEUROD1, NEUROG2, NEXN, NGB, NHSL3, NID1, NID2, NIN, NIPAL2, NIPAL4, NKAPL, NKD2, NKX1-2, NKX2-2,
NLRP6, NLRP9, NMBR, NMI, NMNAT2, NMS, NMU, NODAL, NOG, NOX1, NPAS2, NPB, NPFFR1, NPFFR2, NPHS2, NPL, NPNT, NPY2R, NR0B1, NR2F1, NR3C2, NRG1, NRG3, NRL, NRN1,
NSUN7, NT5E, NTF4, NTNG1, NTRK2, NTSR1, NXPH2, OAS3, OCRL, OGT, OLIG3, OPRD1, OPRK1, OPRM1, OR10A6, OR10V1, OR12D1, OR12D2, OR1A1, OR1A2, OR2B11, OR2C1, OR51D1, OR52K1, OR52K2,
OR6X1, OR8B8, OSBPL3, OSGIN1, OTP, OTUD7B, OVGP1, OXCT2, OXR1, P2RX5, P2RY1, P4HA3, PACSIN1, PADI3, PAPOLB, PAQR5, PAQR8, PARD3B, PARP10, PARP12, PATE4, PAWR, PAX6, PBX3, PCDH10,
PCDH17, PCDH20, PCDH7, PCDHA10, PCDHAC1, PCDHB4, PCDHGA1, PCDHGA2, PCDHGA9, PCDHGB4, PCF11, PCOLCE2, PCSK1, PCSK2, PCSK9, PDCD10, PDE4B, PDE4DIP, PDE5A, PDE8B, PDGFD, PDGFRL, PDK1, PDK4, PDLIM1,
PDLIM3, PDPN, PDZD9, PDZRN3, PENK, PERP, PEX5L, PGLYRP1, PGR, PHF8, PHLDA2, PHOSPHO1, PIEZO2, PIGR, PIGZ, PIK3AP1, PIK3R1, PITPNM3, PKHD1L1, PKP1, PLA2G7, PLAC9, PLAGL1, PLAU, PLCG2,
PLD1, PLD5, PLEK2, PLEKHA7, PLEKHD1, PLOD2, PLSCR1, PLSCR4, PLXND1, PMAIP1, PMP22, PNCK, PODN, PON3, POPDC1, POPDC3, POU2F2, POU3F2, POU3F3, PPARG, PPARGC1A, PPARGC1B, PPIC, PPM1J, PPP1R13B,
PPP1R14A, PPP1R14C, PPP1R3B, PPP1R3G, PRDX4, PRICKLE1, PRICKLE3, PRIMA1, PRKCA, PRKCB, PRKCH, PRKCZ, PRKG1, PRLH, PRLR, PROCR, PRODH, PROZ, PRR15, PRR23A, PRR23B, PRR23C, PRRG4, PRRT4, PRSS1,
PRSS12, PRSS2, PRSS3, PRSS35, PRSS3P2, PRSS8, PRUNE2, PTCH1, PTCHD3, PTCRA, PTER, PTGER1, PTGER2, PTGER3, PTGS2, PTH2R, PTPN14, PTPN21, PTPRD, PTPRG, PTPRN2, PTPRR, PXDC1, QPCT, QRFPR,
RAB27B, RAB31, RAB3B, RAB3C, RAB42, RAMP1, RAPGEF4, RARB, RASAL1, RASD2, RASEF, RASGRF2, RASGRP1, RASL10A, RASSF1, RASSF5, RASSF6, RASSF8, RBFOX1, RBM11, RBMS3, RBMX, RBMX2, RBP7, RBPMS,
RBPMS2, RCSD1, RDH16, RELL2, RELN, RFTN1, RGS4, RGS6, RHBDF1, RHBDL1, RHBG, RHOD, RHOF, RIIAD1, RILPL2, RIMS2, RIN3, RIPK3, RIPK4, RLN3, RMI1, RNASE11, RNASE12, RNF113A, RNF125,
RNF135, RNF150, RNF182, RNF222, RNF223, ROR2, RPL3L, RPRML, RPS6KA2, RPS6KA6, RRM2, RSPH6A, RTN3, RTN4RL1, RUFY4, RWDD3, S1PR1, S1PR5, SAA4, SACK1B, SACK1C, SACK1G, SALL2, SALL3, SAMD11,
SAMD4A, SAMD5, SATB1, SCGB3A1, SCIN, SCN3B, SCNN1B, SCUBE1, SCUBE2, SDK2, SDR42E1, SEC14L4, SEC31B, SELL, SERPINA6, SERPINB1, SERPINF1, SERPINI1, SERTAD4, SETD7, SEZ6L2, SFRP1, SFRP4, SFRP5, SFTPD,
SGCZ, SGMS2, SGPP2, SH2B3, SH3BGRL, SH3BP1, SH3GLB1, SHANK2, SHC3, SHCBP1L, SHISA2, SHISA3, SHISA6, SIX2, SIX4, SLAMF1, SLC12A7, SLC12A8, SLC15A1, SLC15A3, SLC16A12, SLC16A5, SLC1A1, SLC22A16, SLC22A7,
SLC24A4, SLC26A3, SLC27A6, SLC2A13, SLC2A4, SLC34A2, SLC34A3, SLC35D2, SLC35D3, SLC35F2, SLC37A2, SLC38A1, SLC39A8, SLC47A1, SLC47A2, SLC4A4, SLC5A1, SLC5A7, SLC5A8, SLC6A1, SLC6A13, SLC6A15, SLC6A3, SLC6A4, SLC6A7,
SLC7A10, SLC7A2, SLC9A2, SLC9A5, SLCO2A1, SLCO3A1, SLITRK1, SLITRK3, SMAD3, SMAP2, SNAI3, SNTB1, SNTG2, SNX22, SNX31, SOCS1, SOCS2, SORCS1, SOWAHD, SOX13, SOX18, SP7, SP8, SPA17, SPATA3,
SPATS1, SPECC1, SPHK1, SPHKAP, SPINK2, SPINT1, SPNS2, SPOCK3, SPON1, SRD5A2, SRGAP1, SSH3, SSTR2, SSTR5, ST8SIA1, ST8SIA4, STAC2, STARD8, STAT4, STBD1, STEAP2, STEAP3, STEAP4, STK17B, STK32B,
STK32C, STMN2, STX11, STXBP2, STXBP5L, STXBP6, STYK1, SULF1, SULF2, SULT1A1, SULT1A2, SULT1A3, SULT1A4, SULT2B1, SUSD5, SVEP1, SWAP70, SYDE2, SYK, SYN3, SYNGR3, SYNJ2, SYNM, SYNPO2, SYNPR,
SYT10, SYT17, SYT3, SYTL2, TAC1, TACR1, TACR3, TAF4B, TAGLN, TAGLN2, TANC1, TAT, TBC1D30, TBX3, TCEA3, TCF7L1, TCIRG1, TEAD4, TEC, TEKTL1, TERF2IP, TESC, TET1, TFAP2C, TFCP2L1,
TFEB, TGFA, TGFB2, TGFBI, TGFBR2, TGM3, TGM5, THBS1, THBS4, THEM5, THNSL2, THPO, THRB, THSD1, TICAM1, TINAGL1, TJP2, TLCD1, TLL1, TLR8, TMBIM1, TMC4, TMC8, TMEFF2, TMEM102,
TMEM125, TMEM130, TMEM132C, TMEM174, TMEM200B, TMEM213, TMEM215, TMEM235, TMEM26, TMEM45A, TMEM45B, TMEM51, TMEM61, TMPRSS12, TMSB10, TNC, TNFRSF10A, TNFRSF10B, TNFRSF10C, TNFRSF10D, TNFRSF11A, TNFRSF11B, TNFRSF21, TNIK, TNK1,
TNNC2, TNRC18, TNS3, TOX3, TPD52L1, TPM1, TRAF5, TRAK2, TRHDE, TRIM47, TRIM58, TRIM7, TRPA1, TRPC6, TRPM3, TRPM4, TRPV4, TSGA13, TSPAN12, TSPAN15, TSSK3, TTC22, TTC39A, TTC7A, TTPA,
TUBA1A, TUBA1C, TUBA8, TUBB2B, TUBB6, TULP1, UBE2E2, UBL4B, UBQLN2, UCN3, UCP1, UGT1A10, UGT1A7, UGT1A8, UGT1A9, UGT3A1, UGT3A2, UGT8, UMODL1, UNC45B, UNC5A, UNC5D, UPP1, USP44, UTP14A,
UTP14C, VANGL1, VGLL1, VGLL3, VIM, VIPR2, VLDLR, VMO1, VPS13A, VSIG10, VSIG2, VSTM2A, VSTM2L, VSTM4, VSX1, VSX2, VWA2, VWA5B1, VWA5B2, VWC2, WDR72, WIF1, WIPI1, WNT2, WNT4,
WTIP, WWC2, XKR4, YAP1, YPEL4, ZBTB16, ZBTB42, ZBTB7B, ZDHHC23, ZDHHC9, ZFAND4, ZFP36, ZFP42, ZG16B, ZIC5, ZNF121, ZNF296, ZNF385B, ZNF449, ZNF462, ZNF536, ZNF580, ZNF711, ZNF804B, ZNF878,
ZNF880, ZPBP, ZSCAN18
